Gene set: Osteoporosis-pseudoglioma syndrome
Species: Homo sapiens
Database: Enrichr library Rare Diseases AutoRIF Gene Lists
Set type: genes associated with a disease
Resource: https://amp.pharm.mssm.edu/geneshot/

Genes (52):
- TPH1 (tryptophan hydroxylase 1)
- AXIN2 (axin 2)
- ACTN3 (actinin alpha 3)
- CTNNB1 (catenin beta 1)
- EGF (epidermal growth factor)
- CTSK (cathepsin K)
- NDP (norrin cystine knot growth factor NDP)
- GSTP1 (glutathione S-transferase pi 1)
- TRAPPC2 (trafficking protein particle complex subunit 2)
- WNT3A (Wnt family member 3A)
- FGFR3 (fibroblast growth factor receptor 3)
- LDLR (low density lipoprotein receptor)
- FGFR4 (fibroblast growth factor receptor 4)
- DKK1 (dickkopf Wnt signaling pathway inhibitor 1)
- FGF3 (fibroblast growth factor 3)
- LRP5 (LDL receptor related protein 5)
- FZD4 (frizzled class receptor 4)
- DMP1 (dentin matrix acidic phosphoprotein 1)
- SOST (sclerostin)
- CD44 (CD44 molecule (IN blood group))
- COL11A1 (collagen type XI alpha 1 chain)
- WNT3 (Wnt family member 3)
- SOSTDC1 (sclerostin domain containing 1)
- CAST (calpastatin)
- COL1A2 (collagen type I alpha 2 chain)
- HTR1B (5-hydroxytryptamine receptor 1B)
- LRP8 (LDL receptor related protein 8)
- TCIRG1 (T cell immune regulator 1, ATPase H+ transporting V0 subunit a3)
- PLS3 (plastin 3)
- LRP4 (LDL receptor related protein 4)
- MTHFR (methylenetetrahydrofolate reductase)
- PHEX (phosphate regulating endopeptidase X-linked)
- WNT4 (Wnt family member 4)
- MSC (musculin)
- DKK2 (dickkopf Wnt signaling pathway inhibitor 2)
- WNT1 (Wnt family member 1)
- ALPL (alkaline phosphatase, biomineralization associated)
- SOX9 (SRY-box transcription factor 9)
- SFRP1 (secreted frizzled related protein 1)
- WNT2 (Wnt family member 2)
- LRP6 (LDL receptor related protein 6)
- PTH (parathyroid hormone)
- TEK (TEK receptor tyrosine kinase)
- HBM (hemoglobin subunit mu)
- FGF19 (fibroblast growth factor 19)
- BMP2 (bone morphogenetic protein 2)
- SP1 (Sp1 transcription factor)
- EDA (ectodysplasin A)
- COL1A1 (collagen type I alpha 1 chain)
- TSPAN12 (tetraspanin 12)
- WNT5A (Wnt family member 5A)
- PAX6 (paired box 6)
